# Retinitis punctata albescens (disorder)

Organism: Homo sapiens
Source: DisGeNET, all sources
Class: Disease or Syndrome

Score 0.3 or more (4):
- RHO (rhodopsin)
- RLBP1 (retinaldehyde binding protein 1)
- PRPH2 (peripherin 2)
- RDH5 (retinol dehydrogenase 5)

Score below 0.1, mostly text-mined (6):
- TST (thiosulfate sulfurtransferase)
- PRPH (peripherin)
- ROM1 (retinal outer segment membrane protein 1)
- TAT (tyrosine aminotransferase)
- CLRN1 (clarin 1)
- LRAT (lecithin retinol acyltransferase)

UMLS: C1405854
